# Nepafenac Action Pathway

Organism: Homo sapiens
Source: PathWhiz, Enrichment Map gene sets

Genes (29):
AKR1C3 ALOX12 ALOX12B ALOX15 ALOX15B ALOX5 CBR1 CYP2B6 CYP2C8 CYP2E1 CYP2J2 CYP2U1 CYP4A11 CYP4F2 CYP4F3 CYP4F8 EPHX2 GGT1 GPX1 LTA4H LTC4S PLA2G4B PRXL2B PTGDS PTGES
PTGIS PTGS1 PTGS2 TBXAS1

Identifier: PW000679
